Organism: Mus musculus
Source: MSigDB 2026.2.Mm, Mammalian Phenotype Ontology

Members (33):
Atp4a Chrm3 Chrm5 Clic5 Cpe Ezr Foxl1 Foxq1 Gast Gpr39 Guca2b Hoxa5 Hrh2 Il18 Jchain Kcne2 Kcnq1 Lasp1 Muc1 Nos2 P2ry4 Pigr Prkg2 Ptgs1 Slc26a9
Slc4a2 Slc9a2 Slc9a4 Sst Sytl2 Tff2 Trim50 Trp73

Set: MP_ABNORMAL_DIGESTIVE_SECRETION
anomaly in the production and/or release of a physiologically active substance (usually but not exclusively in liquid form) from a cell or a gland of the digestive system
Exact source: MP:0000501
